Gene set: ZNF410
Species: Homo sapiens
Database: Harmonizome dataset JASPAR Predicted Human Transcription Factor Targets 2025
Description: zinc finger protein 410.  (NCBI Entrez Gene Database, 57862)
Link: https://ncbi.nlm.nih.gov/gene/57862
Set type: transcription factor
Association: target gene-transcription factor associations predicted using known transcription factor binding site motifs
Measurement: association by computational motif search

Genes (2500):
GABRD, H3C7, POFUT2, AKAP17A, SLC39A13-AS1, NT5DC3, PRR20E, ASDURF, CT45A8, RGS18, H4C15, DHRSX, ALG10B, OR4K5, AKR1C1, GRIPAP1, GALNTL6, ZFP37, SULT2A1, SPINT4, NANOS2, REG3A, FGD3, KRCC1, DLGAP3,
OR51B6, L3MBTL3, FAF1, DBN1, RHOXF2, ZNF536, COASY, DAZL, FMO4, CHGA, FBXW12, ZNF765, SELENOT, RBL1, HSFY1, PSMA7, LRRTM3, ABCB5, SELENOP, CWC27, GLYATL1, ANKRD36C, FAM204A, ANKRD29, ZC2HC1C,
ANKRD36B, ZNF862, GJD3, CT45A7, BTN1A1, ZBED1, GMNN, OPN4, SLC22A7, OR52A5, PDCD6IP, DEFB103A, ALDH1A2, OR5B3, FAM168A, SLC35F4, ZIM3, A1CF, ANO5, TM4SF1, LIPI, ERLN, PAICS, PDPK1, TM4SF4,
RAB33B, MRPL13, OR2A14, GALNT18, ZNG1F, VEGFD, KLRC3, RRH, DYNC1I1, RHOA, EPYC, TCIM, DNAJC12, KRT24, IMPG2, ZNF23, OR10V1, MPZ, IL33, OR11G2, RYBP, MROH9, ANKRD61, MFAP5, FZR1,
ZFP57, MAPK7, MGAT4A, HSD3B1, PRB4, ZNF428, APOL6, GLS2, CCDC157, SF3A1, CX3CR1, GPR65, TAS2R20, RAPGEF3, PCDHB15, ATAD1, OR5M11, OR8G5, VSTM2A, CMC2, IL26, GABRA1, PGCKA1, MGMT, TRIM51G,
PSMC6, HAVCR1, SSU72L2, OR4C13, CDCA4, CFAP144, IL17F, CD180, RAB9B, RFPL3, NBPF19, ZNF229, PHACTR1, MMP12, MAP2K5-DT, OR1L8, SPANXN3, KRTAP10-11, CPB1, IL18RAP, DCBLD1, LRTM3, CCDC77, KDM5A, FHIP1B,
PMEL, SPRR3, OR8A1, KLHDC3, TOX4, OR8B3, STX4, CLDND2, PCGF3, KLF7, MCM7, APBB1, RASGRP3, FER, ACADVL, CT45A10, GRM1, LEO1, VN1R5, RDM1, PHF8, RPS3, MALRD1, TRIM49D2, ZBTB10,
ARMC1, SYT4, GJA9, TCP11, SPRR2E, PSMA5, PCDHA11, TAS1R2, UBE2B, CDKL3, ASMT, WDR89, ZIC3, USH2A, MEIOB, CLCA1, FDCSP, ALPK2, RGL4, ZNF317, CLCF1, GPHRA, CDKN1B, TAB1, SMCO1,
SPATA7, PTPN11, MTBP, ZNF226, GRAMD1C, PAFAH2, MYO3B, ZNF671, REG3G, SYT12, LPL, IGSF1, PPME1, C2CD3, RTL8C, TIMD4, BHMT2, KNSTRN, SLC16A6, TAS2R9, UBASH3B, PAMR1, COPS2, UGT1A7, ZC3HC1,
PHF24, GPR34, TAS2R38, C1QTNF1, SERPIND1, SCN10A, SLC2A2, CFAP97D2, LILRA5, FSCB, PPIAL4E, APOL3, SLPI, RPS8, CLIC2, ZNG1A, DTNA, OR8D2, TREM1, ZNF784, OR52E1, SPATA9, SLC25A53, FXYD7, CLDN24,
TVP23C-CDRT4, EIF4H, SHTN1, EXT2, IL1A, CARD18, STAT4, GALNT3, OOSP4B, GALNT15, PLSCR5, EDDM3A, PTPRU, SLC9C2, SAMSN1, CGN, POTEF, STAC3, FTL, STX3, CORT, IFI44, SEC16B, IQCF3, OR5K4,
DUSP14, DEFB108B, ZNF484, LCP2, CRTAM, OR6N1, PRH1, TAS2R14, NECTIN4, TMED6, RAB37, FBXO34, CCL8, OR6C3, NME7, BLZF1, RGS20, PRAMEF2, SERPINA10, NFIB, MYOT, FGFBP1, PRSS2, KLRC4-KLRK1, NHERF4,
MSI2, NEK2, CAPNS2, IBSP, KMO, CMPK1, PLCL1, HLA-DQB2, OR1A1, PLS3, LRIT1, CTXN3, ARL4D, ZNF24, DRD3, OR51F1, CDC42EP3, DHPS, CELA2B, NRIP1, DHX36, PCDHGB1, SIRT4, SSU72L1, SSU72L4,
RRM1, GP5, AKIP1, VAMP7, CENPE, LYZ, DYNC1I2, VN1R2, CARD16, CCL13, ZDHHC1, CXXC1, ESCO2, MPP7, BASP1, ZPBP, SERTM2, TF, MTNR1B, GUCY1B1, TJP2, CSPG5, SPOCK1, CILK1, BTN3A2,
CDC23, DCAF8L2, OR11H1, TEX101, OR11H12, SPDYE8, PLK4, ENSA, RHOBTB1, OR5A2, HLA-DQA2, ZNF800, AKR1C8, CPHXL2, MECR, COX7B2, MYH4, ZFP69B, FAM217A, ILF2, CLN8, SNAP23, ZNF106, PAX5, REXO2,
TBCA, APOBEC3A_B, ZNF548, OPA3, MAP4K2, PRSS8, TARBP2, SENP8, PCDHGA11, GPSM3, KRT23, ERICH3, GLIS2, DYNAP, TMEM205, RAB3D, ABHD5, HTR1A, COL4A6, CDH17, IL13RA2, HSFY2, TEX54, ZNF33A, HEMK2,
KRTAP21-3, MS4A4A, TNFSF11, CREB3L4, ZNF474, ZNF475, PLET1, ZNF234, TMEM178A, TMEM237, ZNF98, OR4L1, HIF1AN, REC8, ATXN7L3B, PTPMT1, DMXL1, SNRPD2, PROC, LMOD2, TULP1, GTF2E2, NDUFB3, HYCC2, FOXR2,
RCBTB2, TMPRSS11F, NMNAT2, XRCC5, ZNF454, REG4, OR52N5, CNGA4, TUBB4A, SRD5A3, MSRA, BAZ2B, SERP1, ZNF551, BEST3, EPB42, KRTAP19-2, GYS1, LPP, TLN1, OR52N4, VRTN, ABCD4, OTOP2, USH1G,
OOSP2, TRMU, APBA3, SATL1, ZNF711, CAPN6, TRIM26, OR7A17, ZSWIM8, IQCJ, SYNDIG1, CHAC2, CAMK2A, TPPP2, RTP1, BCHE, NUTM2G, ZNF883, NUDT19, COPS4, CGNL1, DDX39A, C1D, CNTFR, TPRA1,
GBP2, RGS9BP, SPDYE16, OR8B2, HOXB7, BUB1B, OR6C74, SNTB1, CEACAM1, SNX15, FRK, TBL1Y, AMN, MGST1, KLHL4, OR51I2, OR10AG1, ARID2, SOSTDC1, CXCL11, RNASE6, ZNF730, RNASE3, TCL1A, SPANXA2,
SRSF9, EPX, SLC28A2, CSNK2A3, PDLIM1, OTULINL, CCR9, CASC3, ARFGAP2, TRAPPC2, FGF7, FAM135A, H2BC4, BLTP1, SCGB1C2, OR5H14, FAM236A, AWAT2, SAA2, IL21, YAE1, RASA2, ARMH2, SLC25A28, LDHD,
CHD4, CLPB, TUBGCP3, APLP2, DNAH1, RBM44, COL19A1, CLCA4, TSLP, DNAJC5B, DEFB130A, DEFB130B, ATP6V1B2, TUBA1C, HNRNPCL3, DDHD2, FCAR, SAMD9, TXNIP, MED12, CLEC16A, HNRNPCL4, SPTAN1, KDSR-DT, TSEN15,
HLA-DRB5, CALCOCO1, SOX4, MPV17L, B4GAT1, MBD4, TMEM120B, IPO5, NFE2L1, CYBB, SLC25A36, INTS5, CUX2, NBEAL1, CDC6, WDR72, OR1E2, CHRM5, CXCL13, FPR2, PFKP, MYADML2, GNAT3, OR5AC2, WDR3,
SPRR5, NSD3, LMOD3, CROT, TMEM219, SLFN14, ZNF543, TLR9, SLC10A2, ZNF471, OR2J1, HMGCR, ARL6, PI4KB, CYP1A2, GON4L, OR2S2, MLLT10, ZNF337, RBPMS, ZNF41, WDR36, HEPACAM, DEFB127, GPR84,
NPIPB13, OTOL1, TRIM38, DLC1, SCML4, AKAP6, UTS2, BPNT2, GABARAPL2, THBS1, CR1, NYAP2, AKR1E2, CEP135, RIT2, TCF7L2, RSPH14, TMEM100, PSMC5, ZFP91, BEST1, TICRR, CCR8, DNAJB7, MAN2A2,
TAS2R8, NDRG1, SHMT1, RUSC2, HELB, KLHL28, SREK1, POLR3E, PPP4R3C, PPP1R2B, OR2J2, OR3A1, OR9G9, PMM2, ZNF561, OR5P3, KCNMB3, SEPTIN9, TAF12, KRT26, NALF2, AGFG2, RMDN1, CPNE3, FGF12,
CNDP2, PF4V1, SPATA31A3, LIPN, COL15A1, PYROXD2, CLEC6A, OR13A1, BDKRB1, SLC51A, ZDHHC19, TECTB, PPIAL4D, PPIAL4G, PPIAL4H, FRY, ZNF212, ZNF680, OR2J3, HTR2A, ANP32E, BARD1, OR5H6, DCAF16, MICU3,
ABCB7, CCDC97, SPRR1B, DEFB128, FGFBP2, COPB1, FZD10, PDK4, LYST, SMIM3, KCNAB1, TIMELESS, IGSF9, PRPF38B, PGC, DNAJC28, COQ8A, HSD17B13, RIOK2, AS3MT, KRT8, BPGM, LLGL1, SYNE4, BCL2L12,
PCDH18, OR14K1, SUN3, GOLGA7, AARSD1, WFDC11, OR51V1, FN3K, CLEC10A, OR51E2, OR51C1, RPE65, OR6J1, FABP12, FANCI, OR2V2, TRAPPC1, CNTROB, F2RL3, SLC15A5, PKD1L3, FCGBP, JADE2, SAP30L, MACIR,
SIRPD, ERVV-2, OR1L4, OR2H2, MTR, DTD1, OR5D14, EIF4G1, ORM2, OR2G2, RCAN3, MYC, KCNC3, GPR137C, FAR2, CNNM1, USPL1, MMAA, GPR21, RHOJ, SNCAIP, SLC38A1, AP1AR, ATP13A5, POLR2D,
MFAP3L, HSD17B2, PDHX, NFIA, PCDHA3, TSGA13, TTR, WFDC10B, APEX1, OSGEP, CCDC60, SMIM10L1, ZNF585A, FEZF1, HOXA10, HOXA10-HOXA9, QRSL1, RTN4IP1, UTP4, SLC25A26, HLA-DRA, IL22RA2, OR4M2B, RBMY1F, RBMY1E,
RBMY1D, YPEL2, CSE1L, ASB11, FREM1, SSTR2, SPACA5, SLC51B, CACNA1S, FDX2, HRNR, CAMK4, IZUMO1, NLRP4, MYH11, CACNG2, RCAN2, ZNF99, CNTN1, PHGDH, BRIX1, SYT14, NIPA1, SMPD3, IFIT3,
OR4C16, CLEC2A, POLA1, BTRC, KCNA1, SRRM1, KRTAP20-1, SLC36A1, UBXN1, NPIPB3, NPIPB4, MIURF, ECEL1, SLC28A1, SSUH2, PCDHA12, FILIP1, KCNK7, ZBTB3, ACE2, CKLF, TK2, CKLF-CMTM1, TMA7B, CHMP4B,
RERG, DENND2B, ABI3BP, TEX11, HJV, GMCL2, GORASP2, TLR7, ZNF491, FARSA, RANBP6, PRELP, DCANP1, MMP1, CCDC27, CREB3L2, AKR1D1, RGS7BP, IFI6, UGT2B10, SPRR2B, DIPK2A, SDCBP2, RUNX2, MCF2,
SECISBP2, COX7A2L, BTN3A3, SPMIP8, KLRC4, ANAPC16, ZNF197, WDR88, MAGEH1, WNT16, OPN3, DVL2, NCR1, RAB40A, PLEKHM2, CST1, DDB1, ITGAL, AMPD1, CNDP1, ADAMDEC1, CD5L, EZH1, CPNE2, SRP72,
SLC18A1, SEPTIN6, NDUFS4, SYT1, OPRM1, LGI4, VPS37B, GPER1, SPRR1A, RAD54B, PRKCH, GOLGA1, FAM43B, ZNF391, IAPP, FAXDC2, RBM34, IL17RD, RPA3, PTRH2, OR4Q2, SLC2A11, CATSPER2, CAPN7, PER1,
MRPL37, RDH13, GLT8D2, SP8, HCFC2, MED23, ENPP3, RIMBP2, FSHB, BIN3, MLF1, TRIM23, POLR3B, COX5A, PPIH, PLA2G2E, ALDH1A1, MATCAP1, KRTAP4-1, RPS28, GABRR2, UPK1B, CDR2, CAPZA3, PLCZ1,
IMPDH2, OR12D3, ZNF816-ZNF321P, ZNF816, FEM1C, UPB1, TNIP1, GALP, OSBPL10, OR5A1, IL36B, NBPF6, SLC17A1, COL6A5, RBM7, DPY19L4, CAPN8, PRSS58, LMAN2L, VSIG4, MAGEB16, SBF1, MOB4, OR5H1, LCE1F,
ACY1, ZNF888, SUN5, GRN, PEX7, MTG2, LHX2, DHDDS, SNTG1, NXPE4, KRT222, PRAMEF1, TSNAX, RGS8, RIPPLY2, SMYD2, KLHL40, RBMS3, BMP15, SDR42E1, KRTAP19-7, VN1R1, CYP4Z1, OR1J2, PNLIP,
LGALS9C, OR1D5, ALKBH6, MBOAT4, LTA, AATF, CCN5, COL4A5, GGA2, JUN, TGFBR1, IFITM3, TRIM40, GPX2, ADCYAP1, TAS2R7, MAGEA1, MRPS11, MRPL46, MS4A6E, TSC2, HHLA2, DCP1A, CPXM2, PLS1,
ITSN1, OR52W1, SLC5A5, MYL2, RPS23, TMEM102, USP20, EMC7, SRPRB, FAM151B, OR5T2, CHRM1, ATP5IF1, LCE3D, ARMS2, OR8B12, EMB, RNASE7, OR5K2, GKN2, ZNF662, FUT6, SYK, IMPG1, PROK1,
RAB27B, CSMD2, MZB1, IVD, KCTD10, UBE3B, OR52D1, DHDH, OR51L1, OR6K6, SLC22A9, GUCY2D, EFEMP2, SMIM11, RND3, COBLL1, LARP4, SCYGR6, DMWD, CLDN14, ALS2, DEFB105B, CALM2, SCAND1, BAALC,
PRSS48, TXNDC11, AHI1, RPS6KA6, GAPDH, PRR27, ENO4, ULBP2, DOC2A, GPX3, ZNF780A, BHMT, LCOR, VHLL, ZNF366, RAB10, SHROOM3, ISCA2, ALOX12, TSTD1, UBR1, CLDN23, SYT16, OR2H1, OR11A1,
FAXC, OIP5, CCDC158, EXD2, PGGT1B, PMAIP1, MEF2C, AZGP1, ZFHX4, VAPB, ZNHIT6, TLN2, PYM1, CTPS1, ZNF676, GULP1, CCSER1, CDC42SE2, SLC38A8, RNASE1, FLG2, ST8SIA5, OAS2, FGB, TAMM41,
ACTRT1, ZSCAN30, NAPSA, CTNNB1, RNF138, NPR1, SURF6, CYTH4, SMIM12, KRTAP24-1, FTCDNL1, GPAM, TMPRSS11A, CHRNA4, NUPR1, OR51S1, CACFD1, LMO7, HID1, SAPCD1, GFM1, CCL3L3, GRPEL2, EFCAB5, CAPZA2,
CFAP91, CDK5RAP1, CHIA, NUF2, OR2AT4, SETD4, FOXD4L4, CCL3, NXF2, IL2RB, INPP4A, LAMP2, SLCO1B1, CCDC174, TIMP3, SPNS1, MSH6, ELSPBP1, CBY2, KRT40, SERPINA9, WNT1, ATXN7, NPEPPS, PDPN,
OR10X1, MMP14, TBC1D21, ZNF614, GEMIN2, PGLYRP2, SPANXN2, ELP4, IMMP1L, MINDY2, TBC1D17, RAG1, TEX28, TKTL1, ARHGAP11A-SCG5, GANC, FHIT, ARHGDIB, GPR4, RFPL2, NDUFA2, ALKBH3, ATP6V1C1, SPANXN4, MSL3B,
KRT84, COX8A, AP3M1, IFNL2, MAPK4, TGM2, GOLGA8B, GOLM1, ACSM5, LGALS14, TCEAL8, UNG, TNFSF13B, WDR49, NADK, MAVS, CTRC, SPESP1-NOX5, MBNL2, CPB2, CYP4F3, SLC35G4, PRAMEF15, RABGAP1L, GUCY2C,
CAPN3, FBL, PPARG, B9D1, GALR1, TPD52L3, MCMDC2, SYAP1, AMHR2, RNF7, SPEF1, NCAPH, CGREF1, FOLH1, ITIH6, NBAS, GPKOW, B3GALT5, PDZK1, GGTLC1, NUP93, ACP3, SERPINE3, FGA, NKIRAS2,
SEC14L2, KIAA2012, EIF3C, HHIPL2, CLDN22, RBM19, ADH1C, IYD, VPS33A, FRMD4A, HOXC11, TEK, GALNT6, HOXA7, OR14I1, MSANTD3-TMEFF1, ZNF583, CRAT, OPN1MW3, PCDHGB7, RFX7, CPLX4, OR10G8, MALSU1, HECA,
KRT17, OVGP1, NAB1, SIRPA, RHNO1, MYL6B, PRR9, ARPC2, SLC44A5, TANGO6, BRIP1, TIMP4, ZNF554, SYTL5, ABCB4, AKAP7, BRS3, SNX9, GFRA1, ENPEP, ZNF396, MYOF, PCDHGA12, ZC3HAV1, PLXNA4,
DDX42, SSX5, TTC14, PYDC5, RBMXL3, CCKBR, ASGR1, ARCN1, MAGEA11, FBXO25, SLC25A46, ZBTB1, CORO7-PAM16, MTLN, BCL7A, APELA, SPINK6, PIKFYVE, SEC14L3, PHF11, VSIG2, CSMD3, INPP4B, UBAP1L, OR5M3,
NXF2B, BRWD1, RAD23A, VSX2, SSTR1, PXMP2, SYNGAP1, SLC29A1, PCDHB13, PELI2, ADGRV1, SPNS3, ZGPAT, CLUL1, ATP5PB, MND1, FPGT-TNNI3K, SNX2, NAP1L2, KLHL8, FNDC9, KLF9, OR7G3, SGSM1, RAD23B,
DQX1, PROSER2, PLGLB1, ACTN2, POU6F2, WWTR1, NME1-NME2, HYAL4, CYLD, FANCB, MOSPD2, TRIM64C, TEX14, AP5Z1, ZNF274, SLC1A3, TINAG, TLR1, NEK8, TMEM239, OR4C3, SLC27A2, SCAND3, FAM151A, SMUG1,
LRCH3, TMEM144, TLNRD1, PSMB7, CIMAP1D, CAPZA1, ING4, MYPN, PLOD2, H2BW2, HSFX2, KLHL15, MFSD12, MSH5, CYP4B1, POMT2, ZNF155, RAB40AL, ABCA9, RAB3IL1, ATF4, EBAG9, CARD8, RAB11FIP5, MBNL1,
CAV2, BDH2, HNRNPA1L3, ZC3H13, TP63, PCDHGB6, MYO16, ERCC6L2, SNRPN, CD9, OR8G3, SF3B5, VPS53, EIF2S3B, MS4A2, SAA4, EPHX2, OR2T4, LRRC63, RALGAPB, DHCR7, MVB12A, BST2, ACAN, SAXO5,
PSENEN, TRIM43, BNIP5, SLX4IP, ZNF224, COG3, CT45A5, TARP, CDK14, GYPE, SP140, SZT2, MED8, PRAMEF26, MYO1E, GOLGA6C, SND1, QPCTL, OR6C76, OR4C12, SP6, PABIR1, RNF133, KIF2A, SUCO,
OR6F1, SLN, DEFB131B, GDAP1, ASB7, RTN4, EIF2D, SLITRK6, CYP2S1, SLC2A14, GLCCI1, NDUFAF5, SUV39H2, ABCF2, H2BC6, ZNF418, NDFIP2, NLRP5, DUSP2, EPHB1, ENG, CCDC39, CLDN5, COMMD5, IRAK4,
DNAJC8, OR6C1, UGT1A10, SGK3, IL5, OR52H1, LILRB1, UBD, SCN2B, CMA1, ALDH7A1, ALDH3A1, TAAR8, TEX13B, OR6Y1, OR2A12, IDS, TMEM61, DHCR24, VWA2, ANTKMT, OR10G2, HELT, TTC4, SLC35F6,
CENPA, CRYGS, SLC25A27, CYP39A1, MYH10, PTPN5, IFIT1, NDFIP1, SV2A, PDLIM2, PPFIBP1, PKIG, TRPM8, NSF, ADAMTS12, CFC1, DNAJB13, SDC2, ZNF426, TMEM87A, PHOX2B, OR7D4, VEPH1, ZNF446, PRSS38,
SLC4A1, OR8G1, MYLK4, PCDHB10, EXOSC5, FNDC4, CCNG2, CDRT4, ETS1, ZNF701, EI24, FAM110B, SAA2-SAA4, C4BPA, PXDN, PTGES2, ERVW-1, NIFK, GMNC, LANCL2, PLSCR2, CCR2, STRADB, CKMT1A, CKMT1B,
MYH1, PLAC1, USB1, VPS72, TRIM46, DPYD, KIF14, CTSA, DAPK2, SH3BGRL2, ARHGAP9, H2AC11, NKTR, OSBPL6, ZNF112, KAT14, KRTAP4-5, CLIP4, ARMH1, PLP1, GLIPR1, OR5B12, DIO2, ARL14EPL, SPANXD,
OR13C9, DEFA6, ACLY, ODAD4, TMED7-TICAM2, PFDN1, SLC22A1, SLC9A4, IGSF5, KRTAP6-2, OR52B2, PRKCI, TPP2, REG1B, DRD5, FNTA, NDC1, DMRTA1, STEAP1B, OR5T1, CDV3, PCK1, CREBZF, HACD4, KRR1,
DYRK1A, IPO9, MRLN, WIPF2, GMEB2, MAB21L2, RAMACL, BTG4, VPS35L, GOT1L1, SANBR, TENT5D, PON1, RAPGEF6, MFN1, ZNF689, KLHDC7B, SPMIP2, FAM236C, ART3, UBXN10, RPL22L1, TCEANC, FOXD4L3, GPX6,
CELA1, ETV1, NUDT12, OR51T1, GPRASP1, ARMC12, MED6, KIFBP, DHH, TRIM43B, RPUSD2, TVP23B, TMEM154, TAF11L7, GABRA2, TNFAIP6, KRT31, MAGED4, PEX11G, PCDHGA4, PHYH, ZNF774, TMOD1, DEGS2, DIDO1,
YIPF1, ATXN3, ZMYM6, REPIN1, MEN1, GOLPH3L, OSBPL2, COLEC11, HSPA2, HDGFL2, DGKB, RGS6, ZNF675, RARB, PRAC2, PCDHGB4, MRPL42, RNF8, CREB5, LGALS4, PALMD, MYBPC1, ZNF215, EXPH5, PAXIP1,
KCNA10, HAX1, NPM1, PFN2, SUGP1, FAR1, GNAO1, DPP9, MTUS2, ATF7, PKD1L2, LOC105378220, SBSPON, OPN1SW, SLC22A15, SLC10A1, PTPRN, GADD45A, PLK5, SOX15, CNOT2, MT1F, DDAH2, STK17B, UGGT2,
MT1A, HAO2, ZNF510, TAF11L11, NFATC2, VPS54, VASN, GNE, JARID2, VPREB3, IFNA2, NSUN5, CFAP53, SRP9, PM20D1, CORIN, CDK5R1, POLR1A, OR52E4, PCYT1B, ZNF684, MYOZ3, IFT88, ECT2, MYOC,
KPNA2, OR13D1, TMOD4, MS4A8, POLG2, MUC21, ZNF630, FSD1L, ZNF460, SLC9B1, S100P, RPL39, PCDHB14, PKN2, MAU2, PRICKLE4, OR56B1, ELF3, ZNF629, LEUTX, HOXB5, OR13C5, NUDT4, ZNF223, POSTN,
TPSD1, GAGE12C, GAGE1, GAGE13, GAGE12H, GAGE12J, GAGE12D, GAGE12E, GAGE12F, GAGE12G, GAGE2A, COPS3, CD2BP2, GRM4, DIAPH3, GLYATL1B, ARR3, CA7, LEMD3, ADH7, ANKRD42-DT, SACM1L, EHD3, CAPN14, IARS2,
POLR3D, MED16, PACS2, RMC1, MAPK3, RBM4B, IP6K1, MEX3C, ZPR1, YJU2, DDX5, DPPA3, CLEC4M, NCAPG, MICAL1, KRT32, ARPC3, SCAMP2, CFAP221, ATP5PD, OR52B4, OR4K13, SPATA31F3, HARS1, INTS6,
CERS2, ANAPC15, CCDC181, CCM2L, SMAD3, OR5F1, OR1E1, MYB, ZRANB3, JCHAIN, MTFR1, LY96, FER1L6, MYBPHL, GJA8, CFH, ERP27, ZNF530, TUBAL3, GPR139, KRT34, MAS1L, CEP295, EXOSC9, WDHD1,
SOCS4, CYRIB, ZNF500, RETNLB, SCOC, SUSD5, RDH10, ARL13A, FIGN, NXF3, DNAJC22, STMP1, STX11, APIP, FAM168B, RDH14, CDSN, H1-2, CD200R1, OR13C2, ZFAND2B, WDR73, CUTC, CST9L, CD163,
CYTIP, TRIM16, LRP12, NAALAD2, PEX19, ZNF613, LURAP1L, TEX261, PODXL2, DUSP19, ABCC12, RMND1, CD28, MX1, UBE2T, SLC5A10, LPGAT1, FZD2, APOA2, MOSMO, NHSL3, HLA-DRB1, GIGYF2, RNF103-CHMP3, RHD,
CSNK2B, AVEN, IFITM10, SAAL1, GALK2, SCIMP, TEKTIP1, DNAJB6, OR4P4, ICMT, ZSWIM5, PPP1R3A, VMP1, GBP7, NAT8, HNRNPH2, DPY30, DYRK3, LGI1, TRRAP, AP5S1, EID2B, NGEF, PPP3R1, CCL23,
FKRP, SLC35B2, TNFSF18, RASSF2, LDB2, AKIRIN1, RPGRIP1, OR2AP1, ZGLP1, POLR2J3, ACAD9, CAND2, TRIM68, SHISAL2A, GABARAP, A4GNT, BCL2A1, APBA2, SMLR1, ADCY4, ATP13A4, BMP5, UQCRH, LRRC74B, CRISP2,
NUCKS1, KLHDC8B, DDX23, BPIFC, KIR3DL1, COX11, STXBP4, ALG8, ANKDD1A, SPATA46, GRIK5, KIF5A, CLDN10, SPTLC3, EHBP1, PCM1, LYVE1, FAM111B, GIMD1, C1QTNF2, CYP2A6, CCNB1IP1, ARMC5, AKAP13, RPL21,
ADAM20, KNG1, TMC4, CD163L1, STOML3, CDRT15, DISP1, KRT1, INCENP, SLC38A11, ACTR6, LGALS13, SMC4, NOL7, H2AZ2, MMADHC, RXYLT1, ZNF843, CANT1, RALGPS2, HAUS6, TIGIT, CYB5R1, CRYGD, HBB,
SMAP1, DTX3, SKIC8, EFCAB11, IL2RG, BPHL, SEC23A, SYNPO, CLEC1A, CEP55, RCCD1, SELENOM, APOBEC2, S1PR1, AHRR, TERF2IP, SIRAL2, LRTOMT, LRRC51, MPV17, TRIM77, PDGFRA, SLMAP, C1QTNF3, EHHADH,
LMAN1L, OR2A4, CPNE5, DOCK8, EIF4EBP2, CXCR1, PARP14, SLC27A1, DDX53, ZPBP2, ROBO1, MYO1H, DEFB124, GAGE10, MMP17, MIPOL1, PRLR, NF2, ETFDH, PRKDC, MCM4, PDE7B, OR14A2, GPX7, FLII,
ZNF623, ATP1B2, ZNF331, OTOR, RNASE11, ANKRD28, SYT15, KLHL10, AKR1B1, CLCA2, RHAG, XRCC2, AGL, TSC22D2, SQOR, RIBC1, SMAD5, ZNF763, SPATA17, MMP7, TMEM88, CILP, ZMAT2, NUP107, IMP4,
OR10G3, ZNF782, NR2E3, ITM2A, HMBOX1, INTS9, IMPA2, MITD1, OR4N5, RGS1, OR1S1, IER5, ASB14, STH, USP25, SPATA19, EIF3G, PRPH2, EFCAB10, CCDC28A, ZNF235, ANKRD55, OSBPL5, PRRC2C, RDH8,
CNPY1, ZSCAN5C, IGFL2, ANKFN1, ZSCAN16, FRG2B, FRG2, GSTA1, GK2, CRLF2, SSX1, MEF2A, CTXN2, MYEF2, SLC12A1, OR52E8, GPAA1, SCN3A, WDR48, FCRL3, ARGLU1, PCGF6, EEF2, NEURL3, RAB14,
AGXT2, FOLR3, PHGR1, NLRP11, CRYGN, TMC2, DMTF1, NBR1, BRCA1, OR51F2, PPP1R1B, PHACTR2, AWAT1, SDR39U1, RNASE12, SLC38A6, TRMT5, FAM240B, CCIN, AQP7, ICA1L, OR6K3, CCDC148, RPL23, FBXO47,
MAPK6, UBAP2L, WDR82, KCNE4, ACTR8, ASPRV1, SAGE1, CCDC198, ERBIN, FAM153A, BCAP29, DIS3L2, GGPS1, FMN2, GUCA1ANB-GUCA1A, DAPL1, ARL5A, TMEM74, RHOT2, PRDM7, ADGRG4, GTF2H2, LIPH, SORCS1, KRTAP25-1,
PCDH15, FARS2, LYRM4, RAP1A, SMU1, KCNT2, TEX13D, POMP, NOL6, OR11H2, OR2D3, ORM1, GOLGA6D, GOLGA6B, TMEM38B, YIPF6, RGPD1, SPZ1, REPS1, SMARCD1, KLHL5, ZNF333, GEMIN7, ZNF648, HEXIM1,
SLC35A3, NOX4, TEX264, PDE6G, ADAM18, KRTAP10-7, TMEM168, ACTL7A, MRGPRX1, SNRNP200, PLVAP, CLTC, DEFB109B, RASL11A, MYO1B, NTSR1, ZNF81, TSPAN6, CYP3A7-CYP3A51P, DDX60L, PCDHA8, SFTPA2, POLI, CTNNA1, MS4A7,
KBTBD4, COQ7, TLL1, GPHN, OR2M5, PHACTR3, SRPX2, HOXA1, ATP11C, SPRR2F, CIBAR1, JAML, EDDM3B, SIRT7, TCF19, CCHCR1, PLAAT2, GTF2H2C, AMER2, MTMR1, DUSP29, DOCK7, SSX7, HTR1E, SEC22A,
TAS2R60, CBLL2, MIOS, CRYGC, KLF5, DSG4, GOLGA6L25, HBD, AADACL2, CFAP20, BTNL2, OR13C3, DYNC1H1, TMEM248, KRT78, COL3A1, SMG8, S100G, LPXN, EXOSC3, GSTK1, HBE1, OR51B5, HBG2, RNF123,
STK4, G6PC2, EZHIP, ZNF740, EFCAB9, ZNF850, SYNGR1, CINP, ZNF687, FZD6, MKKS, USP1, ZNF93, SHISA4, MOG, APOBEC3G, SH2D3C, TBKBP1, DMAC1, MAP3K14, TNFRSF11B, TMEM160, CNTN5, TNFAIP2, DDC,
WASL-DT, EMX2, GNPAT, FSAF1, PGA3, FABP9, FAM156B, ATG5, ZNF589, SPATA31H1, MTERF1, KLHL42, PCDHB9, KRTAP10-8, RESF1, HRH2, GLO1, RPL6, ALG13, PSMC3, ELP5, CHEK2, TGDS, ZNF518A, OXTR,
MPHOSPH9, SRPK2, OR2L2, PNLIPRP3, IL3RA, MYH14, AVPR2, KCTD14, TMEM81, RBM41, CBX2, PNN, VWDE, AOC2, FAM149B1, ZNF354A, ASAH2B, RDH12, CIDEA, ANKRD18B, FMNL2, SLC6A11, IL2RA, B9D2, DCN,
FXYD5, GFI1B, INTS13, RPF2, SUN2, TMEM95, INHBC, ACKR5, NCMAP, CNOT10, DEF8, OR2A2, MARCKS, CST7, CACNA1C, GABRA6, MBD5, SNRPE, AGTR1, TRIM6-TRIM34, FOXE1, TOM1, FAM13B, OR2T3, TTBK2,
UCHL3, COMMD6, YOD1, CASP3, LRIG3, B4GALT2, DNAH9, ANTXR1, HDAC7, HERPUD1, LOXHD1, SMARCAL1, PRC1, WDPCP, SLC35A2, JPH4, SOAT1, HSPB7, NOBOX, CAPN2, CSRP1, ZCCHC8, BRAF, RXFP2, EBF1,
MRPL15, SFI1, OR8D4, XIRP2, GJD4, PARP10, SPIC, ZBED2, HMGCS2, PXDNL, DCTN3, BTBD16, DDI2, LPCAT2, PAPOLB, MAP3K12, DEFB134, UNC50, COA5, CAMSAP3, CHRDL2, ANKRD36, SPDEF, DHX16, PAK1IP1,
KL, ZNF292, VCF2, ART5, ZNF439, CCDC70, SLC25A15, ST7L, PYDC1, MDFI, POLL, TMPRSS4, ANKUB1, CYTL1, CATSPERG, FCER1A, KRTAP19-6, FAM216B, TNFSF8, FOXD4L1, SLC49A4, VAT1L, AP2S1, ATP6V0A4, CD300LF,
EPDR1, CCDC50, NIPSNAP3A, TRIM37, PLIN4, TIMM8B, MMP27, KLHL33, MAP7D1, KLKB1, TRIM39, H3-3A, CRYZL1, SCG3, JPH2, VSNL1, PIR, CHRNA10, SLC25A44, KCNN4, ZNF324B, IBTK, TDRKH, SUPT5H, RPS16,
COL6A6, CENPW, CHTOP, RPL10A, TAF6, KIAA0825, RTL9, RNFT1, FOXP3, CRYGA, STX12, OR2L5, AGO1, KLF18, ZCCHC18, TXK, SH3TC2, AGMO, FABP1, GAL3ST3, OR8K3, FAM90A26, TMPRSS2, GIMAP6, GMPR2,
TAS2R42, RPL11, OR1I1, NPM3, PHF3, FBLN1, CCDC167, ZNF45, SPRR2A, MOV10L1, RBAK-RBAKDN, C5AR2, SMR3A, PTX4, PRR23D2, FKBP15, SLC31A1, OR5J2, LVRN, SLFNL1, TMSB4Y, DNAJC18, ADGRE5, LYG1, OR2B11,
DAZ2, DAZ4, FICD, MPL, FAM229B, TUBE1, SPRY1, OR4M1, PCARE, GEMIN8, OR2Z1, NKX2-4, FKBP1C, LDLR, MYL10, RAD17, RNF185, FABP4, UGT1A3, CGGBP1, ZRANB1, EHBP1L1, DDX47, YEATS4, NANOGNB
